negative regulation of cell population proliferation (GO:0008285)
Mus musculus, miEAA, GO Annotations indirect mature

microRNAs (367):
mmu-miR-29c-3p mmu-miR-743b-3p mmu-miR-363-3p mmu-miR-1192 mmu-miR-3473c mmu-miR-23b-5p mmu-miR-346-5p mmu-miR-3964 mmu-miR-101b-3p mmu-miR-92b-3p mmu-miR-876-5p mmu-miR-139-5p mmu-miR-1943-5p mmu-miR-339-5p mmu-miR-434-3p mmu-miR-17-5p mmu-miR-466b-3p mmu-miR-1948-3p mmu-miR-20b-5p mmu-miR-129-5p mmu-miR-140-5p mmu-miR-381-3p mmu-miR-3471 mmu-miR-3064-3p mmu-miR-3087-3p
mmu-miR-380-3p mmu-miR-503-5p mmu-miR-129-1-3p mmu-miR-374c-5p mmu-miR-758-3p mmu-miR-26b-5p mmu-miR-686 mmu-miR-335-3p mmu-miR-3074-5p mmu-miR-7b-5p mmu-miR-106a-5p mmu-miR-295-3p mmu-miR-712-5p mmu-miR-378b mmu-miR-684 mmu-miR-449a-5p mmu-miR-208a-5p mmu-miR-672-3p mmu-miR-199a-5p mmu-miR-291a-3p mmu-miR-495-3p mmu-miR-3085-3p mmu-miR-216a-5p mmu-miR-3963 mmu-miR-471-5p
mmu-miR-24-3p mmu-miR-466h-5p mmu-miR-466m-5p mmu-miR-344f-5p mmu-miR-3076-5p mmu-miR-203-5p mmu-miR-466d-5p mmu-miR-3058-5p mmu-miR-1981-5p mmu-miR-34a-5p mmu-miR-150-5p mmu-miR-687 mmu-miR-200c-3p mmu-miR-15b-5p mmu-miR-329-3p mmu-miR-181a-5p mmu-miR-195a-5p mmu-miR-721 mmu-miR-297a-5p mmu-miR-297c-5p mmu-miR-599 mmu-miR-670-5p mmu-miR-1955-3p mmu-miR-669m-3p mmu-miR-9-5p
mmu-miR-32-5p mmu-miR-342-3p mmu-miR-882 mmu-miR-1194 mmu-miR-214-3p mmu-miR-130a-3p mmu-miR-351-5p mmu-miR-410-5p mmu-miR-1198-5p mmu-miR-669f-3p mmu-miR-760-5p mmu-miR-297b-5p mmu-miR-296-3p mmu-miR-185-5p mmu-miR-125a-5p mmu-miR-322-5p mmu-miR-26a-5p mmu-miR-501-5p mmu-miR-692 mmu-miR-466o-3p mmu-miR-93-5p mmu-miR-499-5p mmu-miR-3473d mmu-miR-29b-3p mmu-miR-539-3p
mmu-miR-709 mmu-miR-30c-5p mmu-miR-204-5p mmu-miR-3090-5p mmu-miR-29b-1-5p mmu-miR-19a-3p mmu-miR-343 mmu-miR-466f-3p mmu-miR-362-3p mmu-miR-1970 mmu-miR-665-3p mmu-miR-3074-2-3p mmu-miR-3065-5p mmu-miR-124-5p mmu-miR-3086-3p mmu-miR-541-5p mmu-miR-673-5p mmu-miR-155-5p mmu-miR-5127 mmu-let-7d-5p mmu-let-7g-5p mmu-miR-224-5p mmu-miR-18b-5p mmu-miR-466i-3p mmu-miR-18a-5p
mmu-miR-34c-5p mmu-miR-1961 mmu-miR-679-3p mmu-miR-3089-5p mmu-miR-3082-5p mmu-miR-125b-5p mmu-miR-466m-3p mmu-miR-669m-5p mmu-miR-367-3p mmu-miR-181d-5p mmu-miR-298-5p mmu-miR-466n-3p mmu-miR-1958 mmu-miR-1187 mmu-miR-466f-5p mmu-miR-181b-5p mmu-miR-196b-5p mmu-miR-146a-3p mmu-miR-31-5p mmu-miR-10a-5p mmu-miR-29b-2-5p mmu-let-7b-5p mmu-miR-122-5p mmu-miR-199a-3p mmu-miR-344d-3p
mmu-miR-532-3p mmu-miR-544-5p mmu-miR-3102-3p mmu-miR-3083-5p mmu-miR-125b-1-3p mmu-miR-129-2-3p mmu-miR-543-3p mmu-miR-146b-5p mmu-miR-5125 mmu-miR-291b-3p mmu-miR-675-3p mmu-miR-497a-5p mmu-miR-155-3p mmu-miR-340-5p mmu-miR-1971 mmu-miR-1907 mmu-let-7f-5p mmu-miR-200a-3p mmu-miR-302b-3p mmu-let-7a-5p mmu-miR-494-3p mmu-miR-452-5p mmu-miR-326-3p mmu-miR-369-3p mmu-miR-467f
mmu-miR-301a-3p mmu-miR-466q mmu-miR-3971 mmu-miR-3474 mmu-miR-3472 mmu-miR-200b-3p mmu-miR-3097-3p mmu-miR-330-5p mmu-miR-101a-3p mmu-miR-1251-5p mmu-miR-302a-3p mmu-miR-149-5p mmu-miR-883b-3p mmu-miR-1897-5p mmu-miR-133a-3p mmu-miR-674-5p mmu-miR-376b-3p mmu-miR-1b-3p mmu-miR-1929-5p mmu-miR-30e-5p mmu-miR-10b-5p mmu-miR-1a-3p mmu-miR-3470a mmu-miR-190a-5p mmu-miR-106b-5p
mmu-miR-1931 mmu-miR-3064-5p mmu-miR-1b-5p mmu-miR-335-5p mmu-miR-152-3p mmu-let-7i-5p mmu-miR-135b-5p mmu-miR-455-3p mmu-miR-1195 mmu-miR-181c-5p mmu-miR-429-3p mmu-miR-350-3p mmu-miR-294-3p mmu-miR-713 mmu-miR-205-5p mmu-miR-148a-3p mmu-miR-410-3p mmu-miR-15a-5p mmu-miR-338-5p mmu-miR-130b-3p mmu-miR-5101 mmu-miR-143-5p mmu-miR-142a-5p mmu-miR-142a-3p mmu-miR-1894-5p
mmu-miR-466l-5p mmu-miR-1264-3p mmu-miR-466f mmu-miR-27a-3p mmu-miR-759 mmu-miR-497b mmu-miR-33-5p mmu-miR-706 mmu-miR-362-5p mmu-miR-34a-3p mmu-miR-135a-5p mmu-miR-203-3p mmu-miR-132-3p mmu-miR-511-5p mmu-miR-3470b mmu-miR-466a-5p mmu-miR-743a-3p mmu-miR-212-5p mmu-miR-5046 mmu-miR-466n-5p mmu-miR-297b-3p mmu-miR-672-5p mmu-miR-126a-5p mmu-miR-1896 mmu-miR-223-3p
mmu-miR-22-3p mmu-miR-3098-3p mmu-miR-3093-5p mmu-miR-301b-3p mmu-miR-2136 mmu-miR-546 mmu-miR-741-3p mmu-miR-124-3p mmu-miR-323-3p mmu-miR-138-5p mmu-miR-365-3p mmu-let-7c-5p mmu-miR-3059-5p mmu-miR-493-3p mmu-miR-206-3p mmu-miR-344b-3p mmu-miR-466p-3p mmu-miR-188-3p mmu-miR-217-5p mmu-miR-804 mmu-miR-3072-3p mmu-miR-669b-5p mmu-miR-466k mmu-miR-7a-5p mmu-miR-466i-5p
mmu-miR-465b-5p mmu-miR-717 mmu-miR-29a-3p mmu-miR-292a-5p mmu-miR-144-3p mmu-miR-25-3p mmu-miR-680 mmu-miR-5135 mmu-miR-696 mmu-miR-23a-5p mmu-miR-3101-5p mmu-miR-3473b mmu-miR-690 mmu-miR-141-3p mmu-miR-3110-5p mmu-miR-466p-5p mmu-miR-23a-3p mmu-miR-27b-3p mmu-miR-669c-3p mmu-miR-450b-5p mmu-miR-466e-5p mmu-miR-291a-5p mmu-miR-5098 mmu-miR-346-3p mmu-miR-486a-5p
mmu-miR-653-5p mmu-miR-23b-3p mmu-miR-466j mmu-miR-466d-3p mmu-miR-3102-5p mmu-miR-374b-5p mmu-miR-196a-5p mmu-miR-465a-5p mmu-miR-3108-5p mmu-miR-883b-5p mmu-miR-324-3p mmu-miR-19b-3p mmu-miR-377-3p mmu-miR-467g mmu-miR-98-5p mmu-miR-103-3p mmu-miR-679-5p mmu-miR-202-3p mmu-miR-539-5p mmu-miR-210-3p mmu-miR-20a-5p mmu-miR-1952 mmu-miR-467a-5p mmu-miR-375-3p mmu-miR-302d-3p
mmu-miR-693-3p mmu-miR-693-5p mmu-miR-466e-3p mmu-miR-3105-3p mmu-miR-146a-5p mmu-miR-140-3p mmu-miR-344e-3p mmu-miR-222-3p mmu-let-7e-5p mmu-miR-291b-5p mmu-miR-30a-5p mmu-miR-1199-5p mmu-miR-136-5p mmu-miR-137-3p mmu-miR-290a-5p mmu-miR-691 mmu-miR-21a-5p mmu-miR-615-5p mmu-miR-126a-3p mmu-miR-145a-5p mmu-miR-466c-3p mmu-miR-511-3p mmu-miR-148b-3p mmu-miR-883a-3p mmu-miR-1904
mmu-miR-883a-5p mmu-miR-92a-3p mmu-miR-590-3p mmu-miR-425-5p mmu-miR-221-3p mmu-miR-34b-3p mmu-miR-105 mmu-miR-568 mmu-miR-509-5p mmu-miR-465c-5p mmu-miR-16-5p mmu-miR-466l-3p mmu-miR-3473a mmu-miR-668-3p mmu-miR-34b-5p mmu-miR-128-3p mmu-miR-466a-3p
